Organism: Candidozyma auris
Source: Gene Ontology annotations
Aspect: molecular function
Evidence codes: IEA electronic annotation

Genes annotated directly (1):
- B9J08_003618: enables, IEA

Further genes annotated to more specific terms (2):
B9J08_003576, CNA1

GO term: protein serine/threonine phosphatase activity
Catalysis of the reaction: protein serine phosphate + H2O = protein serine + phosphate, and protein threonine phosphate + H2O = protein threonine + phosphate.
Identifier: GO:0004722
Synonyms: serine/threonine specific protein phosphatase activity
Parent terms: is a phosphoprotein phosphatase activity
Child terms with annotated genes: calcium-dependent protein serine/threonine phosphatase activity (1); RNA polymerase II CTD heptapeptide repeat phosphatase activity (1)
